Organism: Sus scrofa
Source: Gene Ontology annotations
Aspect: biological process
Evidence codes: ISS sequence or structural similarity

Genes annotated directly (2):
- HSPB1 (heat shock protein family B (small) member 1): involved in, ISS
- STAT2 (signal transducer and activator of transcription 2): involved in, ISS

Further genes annotated to more specific terms (18):
- C3 (complement C3)
- VEGFA (vascular endothelial growth factor A)
- JAK2 (Janus kinase 2)
- PPIA (peptidylprolyl isomerase A)
- RACK1 (receptor for activated C kinase 1)
- MT3 (metallothionein 3)
- IL15 (interleukin 15)
- TRPV4 (transient receptor potential cation channel subfamily V member 4)
- IL4 (interleukin 4)
- PIK3R5 (phosphoinositide-3-kinase regulatory subunit 5)
- ERRFI1 (ERBB receptor feedback inhibitor 1)
- LEP (leptin)
- ADCYAP1 (adenylate cyclase activating polypeptide 1)
- THPO (thrombopoietin)
- AIDA (axin interactor, dorsalization associated)
- FGF1 (fibroblast growth factor 1)
- CASS4 (Cas scaffold protein family member 4)
- PRKAR2A (protein kinase cAMP-dependent type II regulatory subunit alpha)

GO term: regulation of protein phosphorylation
Any process that modulates the frequency, rate or extent of addition of phosphate groups into an amino acid in a protein.
Identifier: GO:0001932
Synonyms: regulation of protein amino acid phosphorylation
Parent terms: is a regulation of protein modification process; is a regulation of phosphorylation
Regulates: regulates protein phosphorylation
Child terms with annotated genes: negative regulation of protein phosphorylation (4); positive regulation of protein phosphorylation (15); regulation of protein kinase activity (12); regulation of peptidyl-tyrosine phosphorylation (5)
